fucose transmembrane transport
Sus scrofa, Gene Ontology annotations

The process in which fucose is transported across a lipid bilayer, from one side of a membrane to the other. Fucose is 6-deoxygalactose and has two enantiomers, D-fucose and L-fucose.

Identifier: GO:0015756
Parent terms: is a hexose transmembrane transport
Aspect: biological process
Evidence codes: IEA electronic annotation

Genes annotated directly (1):
- SLC2A1 (solute carrier family 2 member 1): involved in, IEA
